GO term: negative regulation of t-circle formation
Species: Bos taurus
Database: Gene Ontology annotations
Description: Any process that stops, prevents or reduces the frequency, rate or extent of t-circle formation.
Identifier: GO:1904430
Synonyms: down regulation of t-circle formation; down regulation of telomeric circle formation; down-regulation of t-circle formation; down-regulation of telomeric circle formation; downregulation of t-circle formation; downregulation of telomeric circle formation
Parent terms: is a negative regulation of DNA metabolic process; is a negative regulation of cellular component organization; is a regulation of t-circle formation
Regulates: negatively regulates t-circle formation
Aspect: biological process
Evidence codes: IBA biological aspect of ancestor; IEA electronic annotation

Genes annotated directly (2):
- RTEL1 (regulator of telomere elongation helicase 1): involved in, IBA; IEA
- XRCC5 (X-ray repair cross complementing 5): involved in, IEA
